# NADPH oxidase complex

Organism: Xenopus laevis
Source: Gene Ontology annotations
Aspect: cellular component
Evidence codes: IEA electronic annotation

A enzyme complex of which the core is a heterodimer composed of a light (alpha) and heavy (beta) chain, and requires the cytosolic regulatory subunits at least NCF1/p47-phox, NCF2/p67-phox, NCF4/p40-phox and the small GTPase RAC1 or RAC2 for activity. Functions in superoxide generation by the NADPH-dependent reduction of O2.

Genes annotated directly: part of, IEA (5):
- cyba.S (cytochrome b-245 alpha polypeptide S homeolog)
- ncf2.L (neutrophil cytosolic factor 2 L homeolog)
- ncf4.S (neutrophil cytosolic factor 4 S homeolog)
- cyba.L (cytochrome b-245 alpha polypeptide L homeolog)
- ncf4.L (neutrophil cytosolic factor 4 L homeolog)

Identifier: GO:0043020
Parent terms: is a plasma membrane protein complex; is a oxidoreductase complex
